Organism: Homo sapiens
Source: Harmonizome dataset GO Molecular Function Annotations
Set type: molecular function
Association: gene-molecular function associations from curated gene annotations
Measurement: association by literature curation

Genes (7):
PCBD1, TH, TPH1, AGMO, PCBD2, PAH, TPH2

Gene set: oxidoreductase activity, acting on paired donors, with incorporation or reduction of molecular oxygen, reduced pteridine as one donor, and incorporation of one atom of oxygen
Catalysis of an oxidation-reduction (redox) reaction in which hydrogen or electrons are transferred from reduced pteridine and one other donor, and one atom of oxygen is incorporated into one donor. (Gene Ontology, GO_0016714)
Link: http://amigo.geneontology.org/amigo/term/GO:0016714
